# GABAPENTIN ENACARBIL

Organism: Homo sapiens
Source: Harmonizome dataset DGIdb Drug Targets 2026
Set type: drug
Association: protein-drug associations by data aggregation and curation
Measurement: association by data aggregation

A carbamate ester that is the N-[1-(isobutyryloxy)ethoxy]carbonyl derivative of [1-(aminomethyl)cyclohexyl]acetic acid. The prodrug for gabapentin, used for treatment of neuropathic pain and restless legs syndrome. (Chemical Entities of Biological Interest Ontology, CHEBI_68840)

Genes (27):
- SLC5A6 (solute carrier family 5 member 6)
- CACNA2D2 (calcium voltage-gated channel auxiliary subunit alpha2delta 2)
- CACNG4 (calcium voltage-gated channel auxiliary subunit gamma 4)
- CACNG5 (calcium voltage-gated channel auxiliary subunit gamma 5)
- CACNG7 (calcium voltage-gated channel auxiliary subunit gamma 7)
- CACNG6 (calcium voltage-gated channel auxiliary subunit gamma 6)
- CACNG3 (calcium voltage-gated channel auxiliary subunit gamma 3)
- CACNG8 (calcium voltage-gated channel auxiliary subunit gamma 8)
- CACNG2 (calcium voltage-gated channel auxiliary subunit gamma 2)
- CACNA2D4 (calcium voltage-gated channel auxiliary subunit alpha2delta 4)
- CACNA2D3 (calcium voltage-gated channel auxiliary subunit alpha2delta 3)
- CACNA2D1 (calcium voltage-gated channel auxiliary subunit alpha2delta 1)
- CACNB4 (calcium voltage-gated channel auxiliary subunit beta 4)
- CACNB3 (calcium voltage-gated channel auxiliary subunit beta 3)
- CACNB1 (calcium voltage-gated channel auxiliary subunit beta 1)
- CACNA1E (calcium voltage-gated channel subunit alpha1 E)
- CACNA1A (calcium voltage-gated channel subunit alpha1 A)
- CACNB2 (calcium voltage-gated channel auxiliary subunit beta 2)
- CACNG1 (calcium voltage-gated channel auxiliary subunit gamma 1)
- CACNA1B (calcium voltage-gated channel subunit alpha1 B)
- CACNA1I (calcium voltage-gated channel subunit alpha1 I)
- CACNA1G (calcium voltage-gated channel subunit alpha1 G)
- CACNA1F (calcium voltage-gated channel subunit alpha1 F)
- CACNA1D (calcium voltage-gated channel subunit alpha1 D)
- CACNA1H (calcium voltage-gated channel subunit alpha1 H)
- CACNA1S (calcium voltage-gated channel subunit alpha1 S)
- CACNA1C (calcium voltage-gated channel subunit alpha1 C)

Link: https://dgidb.org/results?searchType=drug&searchTerms=GABAPENTIN ENACARBIL
